# cytokine precursor processing

Organism: Homo sapiens
Source: Gene Ontology annotations
Aspect: biological process
Evidence codes: IDA direct assay; IGI genetic interaction; ISS sequence or structural similarity

The cleavage of a peptide bond in a precursor form of a cytokine, resulting in the mature (active) form of the cytokine.

Genes annotated directly (5):
- PCSK5 (proprotein convertase subtilisin/kexin type 5): involved in, ISS (has input UniProtKB:Q9Z1W4) PMID:8940009
- CASP1 (caspase 1): involved in, IGI with UniProtKB:P10749, NLRC4 (has input IL1B) PMID:15882992
- ADAM17 (ADAM metallopeptidase domain 17): involved in, IDA (occurs in endothelial cell of umbilical vein; part of positive regulation of tumor necrosis factor-mediated signaling pathway) PMID:24813629
- FURIN (furin, paired basic amino acid cleaving enzyme): involved in, IDA (has input TGFB1; causally upstream of transforming growth factor beta receptor signaling pathway) PMID:7737999
- CMA1 (chymase 1): involved in, IDA (has input IL1B) PMID:1919436

Identifier: GO:0140447
Parent terms: is a signaling receptor ligand precursor processing; part of cytokine production
